# BHLHE41 (basic helix-loop-helix family member e41)

Organism: Homo sapiens
Source: ChEA3 tissue library, muscle
Content: genes co-expressed with the factor in samples of this tissue

Co-expressed genes (300):
MYOZ3, TMOD4, FAM220A, ADSS1, CMBL, CLIC5, KCNA7, UBE2D4, RPL3L, PGM1, EIF4E3, ARX, LRRC20, ASB15, AKTIP, ASB8, ANKRD23, TMEM38A, CUTC, SAMM50, TMEM143, PHYH, MBP, PFKFB1, OSBPL1A,
KLHL38, SYNPO, PPP3CB, KCNS3, CIART, HADH, PHKG1, TRIM7, CD38, RPUSD4, LSMEM1, LBX1, MAOB, CACNG6, SCN1B, FBXL17, UBE2D1, SEMA6C, TEF, TAPT1, WWP1, HJV, ALDH5A1, TM6SF1, PYGM,
GOT2, CNKSR1, ANK1, PRKCQ, UBE2G1, DUSP29, CHRNA10, ASB12, KBTBD12, NIPSNAP3B, DBNDD2, DUSP26, PPP1R1A, SGCG, MYOZ1, SMCO1, CBX7, C22orf39, UBAC1, FBP2, ASB10, ADHFE1, SHISA4, PLPP7, CNBP,
YIPF7, PEBP4, FXYD1, JPH1, PPM1J, ST3GAL3, EPM2A, IMPA2, NMNAT3, SYPL2, ILRUN, COA8, COX6A2, LRRC14B, SLC25A12, CNNM4, SRRD, PLCD4, COQ10A, UBE2B, LDAF1, COQ8A, MYLK2, SNRNP35, COQ7,
DCAF6, GAMT, DUSP28, IPO13, TRIM54, CASQ1, DYRK1B, LDHD, CDNF, BTBD6, FHL3, PRKN, NIPSNAP2, TOB1, AGMAT, SETD3, CAMK2A, ACAT1, NEURL1, RNF146, FXN, CLEC14A, FOXO4, CACNA2D3, EEF1A2,
CLCN1, DNAJB6, APOBEC2, SATB1, PLAAT1, ST6GALNAC2, KBTBD13, PHKB, FAM78B, SDHC, ANKRD39, KCNJ12, FHOD1, IL17D, KPNA3, CX3CR1, ACADL, AKAP1, DUSP3, STBD1, ASB16, RNF157, RORC, PHKA1, GPR157,
LGALSL, FEM1A, TMEM52, MACROD1, CLYBL, HHATL, TCEA3, TSPAN7, NDRG2, GYG1, PGAM2, DCUN1D2, ENO3, NRDC, FYCO1, LMOD3, AMPD1, ECH1, STAC3, MYADML2, ANAPC16, PPP1R3C, ATP2B2, MAPK12, UBE2QL1,
CACNG1, GPD1, POU6F1, ANKRD46, ACADM, GID4, COQ9, MAPT, CCDC69, NKAIN1, CAMK2G, SIRT5, ART1, CAMK2B, ZNF784, TMEM11, COQ6, ALKBH5, P2RY2, ACYP2, DVL1, STIM1, NGRN, DUSP13B, SPRYD7,
ACHE, TCAP, SUCLA2, PDHX, FAM50B, SMTNL1, MYOT, FSD2, PNPLA4, RTN2, COX10, USP2, POPDC3, VDAC3, TADA2B, DMTN, S100A1, CKMT2, MSS51, TECR, TNNI2, ANKRD40, SEMA4D, CHCHD3, CIPC,
GIMAP7, CAB39, COQ3, GKAP1, FUNDC2, DNASE1L1, MDH2, ATPAF1, OGDH, ATP2A1, TMEM233, FITM1, CRAT, CEP85, NFATC1, ENSA, PKIA, CPEB3, SLC24A3, CACNB1, CUL4A, C15orf61, PLA2G4F, IDH2, PROB1,
TMEM273, ACADS, SLN, RWDD2B, TIMM21, LRRC2, PFKM, VSIG10, SCN4B, NDUFC1, MN1, CTDNEP1, NATD1, LMO1, PPM1B, ALDH1L1, TNNC2, LINGO4, GIMAP6, KCNJ11, LIN7B, SLC36A2, SDHD, NDUFB10, DHRS7C,
AAMDC, NOL3, FKBP3, PARVB, HIF1AN, PRPH2, PDE4A, ART3, LRRC39, GYS1, RCOR3, DEPTOR, ZNF76, PPP6C, STAU2, EBAG9, METTL22, KCMF1, CIROZ, CRYAB, GIMAP1, HADHB, MB, KCNT1, RPP14
